Organism: Drosophila melanogaster
Source: ChIP-Atlas target genes
Method: ChIP-seq peaks within 1 kb of the transcription start site, averaged over public experiments; at most 1,000 genes are listed

Genes ranked by mean peak score (1000):
TAF1C-like, MESK2, ave, Rpn6, CG5916, Mic26-27, eca, CG32939, CG18542, p24-2, Unc-115b, Hacl, Capr, Spag1, MED7, Cap-H2, RpL32, CG7943, mnb, CG6788, SCCRO4, Pex23, Gp150, mtSSB, rngo,
Cdc50, Epg5, RhoGAP93B, Naam, janB, janA, Sry-beta, Sry-alpha, CG8613, mi, RabX1, CG1965, CG1105, eIF3c, XNP, CG5116, CG42488, CCHa1-R, CG11857, mth, Ptpmeg, kibra, Coq7, pug, CG46459,
CG14683, Jwa, CG9444, Nrg, CG14441, CG14440, Unc50, CG8043, CG11755, ATbp, Vps36, Liprin-beta, Creld, stx, ras, RhoGAP68F, ND-SGDH, jagn, osa, Pxt, pds5, Mppe, CG4281, CG14054, aurA,
CG3281, Pex10, CG12099, Snx27, Prosalpha7, CG1671, CG9636, CG33722, CG18749, Usp5, BtbVII, CG31122, CG10864, OstDelta, CG14488, nsl1, c(3)G, Acyp2, Ube3a, CG7600, RpS13, Pp2A-29B, CSN8, Sik3, CG4502,
Dpit47, Adf1, PIG-C, Dpm2, CG12016, Sec23, MTA1-like, snama, Usp47, DnaJ-1, mRpL42, PIG-N, Ino80, Aptx, Pif1B, Pif1A, CCT7, row, ORY, CG12096, Bap60, Tango6, Nak, CG9641, CG3165,
fra, CG6325, Mcm5, Art1, Pvr, CheA56a, CG30122, shtd, CG6299, CG6294, CG9215, CG8097, rux, MCTS1, Paip2, CG1142, Klp67A, CG4452, PGAP3, Hsepi, wmd, levy, Urm1, NiPp1, CG6805,
nclb, CG30016, CG30015, rb, CHOp24, M6, Glg1, Naa30A, CG11409, PolA1, vimar, CG30156, CG17002, Mms19, Kat60, GC1, CG12213, Rs1, CG30373, hdm, Ykt6, Fibp, Deaf1, CG11964, cyst,
AttD, Pym, CG5004, CG17129, Spx, Rbcn-3A, kst, Mtch, Mkp, CG34140, spin, U4-U6-60K, CG7564, Ubc7, SMC3, Zdhhc8, BCL7-like, CG5273, Hil, CG9945, alph, CG31041, Flo2, CG32590, Grx5,
ATP8A, pad, SF2, prg, eIF3f1, Agpat2, bun, CG12163, CaBP1, bigmax, Hmu, sud1, PIG-S, CG11168, Sec61alpha, Daxx, RpS10b, CG15362, CG15356, Oatp30B, CG46398, PpD3, CG34409, CG12948, wake,
loco, CG42271, Wdr33, CG2182, CG9003, CG34228, gammaCOP, SMC1, Hsp68, Coa8, CG18596, CG14818, gb, Ndfip, Krn, CG7484, CG5815, HDAC6, CG9114, l(3)73Ah, CG32163, Taf7, EMC1, mRpL4, Tnpo-SR,
Snapin, HemK2, CG4440, CG43796, CG11030, Smurf, CG30105, Sf3b1, Nle, Kpc1, CG42542, CG30349, CCT8, hts, CalpA, Srp14, EloB, Plap, CG31922, Dbp45A, CG13742, shi, elm, MED27, nanos,
CG11779, mrn, CG12301, CG13692, CG11885, FAM21, CG11180, PRL-1, EndoGI, sw, RtcB, Spec2, RpL13A, Dph4, pix, Srp68, Rab35, su(sable), Dredd, CG5757, CG5098, CG33144, Rrp46, Irp-1B, Pde11,
CG15160, CG4238, CG2924, CG42855, Sirt4, CG4119, wfs1, Nup133, Atx2, dome, Ubqn, mute, PIG-V, Spt3, DCAF12, tej, Tmem63, Mgat1, uno, CG43308, sov, Ubc6, Sumo, CG13096, hfw,
Mur2B, CG3740, Polr2J, Rab21, Coa7, CG46433, CG42662, CG30080, CG15141, ND-ASHI, Fum1, fwe, CkIIalpha-i1, Hcs, HDAC3, CG45100, CG4707, CG42361, CG42360, smid, fray, SMSr, CG7694, l(2)k01209, cnk,
IKKepsilon, CG31678, CG1407, CG12129, CG15118, CG15111, TTLL4A, Rab10, CG17068, RpL18A, MESR4, CG8405, Vps16A, TrpRS, mRpL17, Tudor-SN, CG34263, udd, Cul4, lost, CG9853, snf, Cdk7, asp, Ptpa,
CG9662, CG8366, CG15412, mRpS17, Nop60B, Vps15, CG8420, Sirt7, Nup153, CG9784, CG12679, RpS28a, Mgat2, Axn, His2B:CG33904, His2B:CG33898, His2B:CG33896, His2B:CG33894, His2B:CG33892, His2B:CG33890, His2B:CG33868, His2A:CG33865, His2A:CG33862, His2A:CG33850, His2A:CG33847,
His2A:CG33844, His2A:CG33841, His2A:CG33838, His2A:CG33835, His2A:CG33832, His2A:CG33808, Chc, Kyat, tHMG1, eIF1A, Vps39, CG9175, CCT1, Gyc76C, CG42637, CG4853, CG12118, klar, BORCS6, spas, Su(var)2-HP2, Sec61beta, Miro, RpS2, milt,
Mlp60A, foi, GstO1, Bulli, CG10147, ssh, Nmnat, tant, Jon65Ai, brun, IntS4, Cap-D2, CG2614, Bub3, His4:CG33909, His4:CG33905, His4:CG33903, His4:CG33901, His4:CG33889, His4:CG33887, His4:CG33885, His4:CG33883, His4:CG31611, His3:CG33866, His3:CG33863,
His3:CG33860, His3:CG33857, His3:CG33854, His3:CG33851, His3:CG33848, His3:CG33845, His3:CG33842, His3:CG33839, His3:CG33836, His3:CG33833, His3:CG33830, His3:CG33827, His3:CG33824, His3:CG33821, His3:CG33818, His3:CG33815, His3:CG33812, His3:CG33809, His3:CG33806, His3:CG33803, His3:CG31613, CG9776, CG14645, viaf, wgn,
CG7457, Usp7, Hsp110, fy, emb, Pcif1, Hsp70Ba, Smg5, Fam92, Ance, Vap33, dgrn, Sec20, CG5174, jigr1, aux, CG31516, CG3744, CG31381, CG11089, CNBP, CG9849, jvl, eff, sordd1,
CG31957, Rab19, Ptp61F, 312, a10, Fit2, Lk, CG34039, bocks, CG8312, GCS2beta, CG5131, Tao, nonC, Vps45, CG9393, Girdin, CG32295, MnM, Nipsnap, Pep, bic, CG17574, Rab30, Caper,
Regnase-1, Atf-2, Nup358, Nph, Nlp, Zip99C, CG34133, CG31698, CG15404, homer, Liprin-alpha, CG16952, TfIIFalpha, CG14657, CG1024, Rab39, Pdp, CkIalpha, CG5510, garz, CG8841, ari-2, HP4, CG8209, barc,
NAT1, Lap1, Aef1, Agps, Ehbp1, CG31493, CG9135, sav, Ublcp1, Rme-8, Ggt-1, Tpr2, lmgB, lmgA, CG17834, Nplp4, CG14442, Rga, Atu, Sox14, His2B:CG33910, His2B:CG33908, His2B:CG33906, His2B:CG33902, His2B:CG33900,
His2B:CG33888, His2B:CG33886, His2B:CG33884, His2B:CG33882, His2B:CG33880, His2B:CG33878, His2B:CG33876, His2B:CG33874, His2B:CG33872, His2B:CG33870, Smyd4-3, ND-B14.5A, Sema1a, drn, Spn, CrebB, Yip1d1, Sf3a1, Irc, chk, CG45092, CG43175, Sym, PIG-U, Madm,
CG13097, CG10347, ATP7, Sec3, COX7B, Stt3B, CG30389, CG11839, Scsalpha1, CG7458, Syb, CG3760, CG30427, pon, Alms1a, cm, sloth2, Dpm3, sloth1, CG4612, Brca2, rno, mri, Tfb1, Arc2,
KLHL18, GCC185, Oscillin, CG8950, Mov10, Muc68D, RpL26, CG3902, Xbp1, CG9406, mxc, Larp7, Syx5, CG5861, omd, flfl, sau, CG15387, ssx, CG14770, CG8617, CG14326, CG14324, CG9427, CG8319,
eRF1, eIF4E6, Rbbp5, Hsp60A, CG1951, RpS30, Hsp70Ab, Hsp70Aa, Usp1, Galphaq, CG45086, Sec24CD, Rim2, Hsp83, CG14965, su(w[a]), Ccdc85, Cul5, Bicra, Nrd1, CG1847, psidin, PIG-L, grsm, Spc25,
epsilonCOP, KFase, msl-1, CG10336, mgr, Irbp, mbt, bcn92, l(3)psg2, CG14561, Sac1, Psf1, CG32318, lqf, btn, Efa6, a6, Cep135, EMC3, Dpy-30L1, CG8578, ArgRS, THG, Rnmt, mthl2,
TM9SF3, Polr1D, brat, RpL34a, Trmt61, CkIIbeta, bai, Ythdf, sra, Bin1, peb, Odj, mael, pan, dUTPase, CG10710, Art8, MCU, fax, Vps13D, Serinc, CG10973, Trp1, gzl, Atpalpha,
ecd, chn, CG46309, CG13806, Syx8, RpS7, Anp, unc-45, CG11035, Phm, Pask, Atg14, z, boi, Gnpnat, RanBPM, CG10038, CG2224, CDase, mrj, Desat1, CG46427, CG17207, okr, CG3558,
SkpA, Hmt4-20, cert, scny, Ppat-Dpck, CG15073, Wdr59, Pdp1, ArfGAP1, Pop2, CG6928, Prtl99C, CG42592, Atg16, Ttc19, Acn, CG7115, Pino, corolla, ND-24, sofe, CG9044, CG2186, side-VII, Pnn,
cactin, Pp4-19C, CG6761, CG16711, CG9399, CG18259, l(3)04053, CG7369, RIOK2, Glos, GlnRS, CG2938, mRpL37, Rbp1, Pitslre, IntS8, CG4042, ast, S, psd, CG7650, Torsin, Scm, Dh44, Cbp80,
fln, Nca, CG7646, Wdr92, Prestin, Papss, CG4610, Cubn2, CG14130, hry, PGAP5, Spred, CG8036, BEAF-32, raskol, CG42788, mRF1, TER94, CG9426, Bka, eIF3a, CG1074, bsd, CG14270, CG10803,
Dci, Upf1, Nnf1a, HnRNP-K, CG45045, stv, mib1, Phb1, tkv, cpb, Vago, SmE, CG34132, CG2076, inc, CG14795, RtGEF, La, Mapmodulin, hppy, ewg, CG3777, Dd, CG1486, Socs16D,
rut, bdg, chif, CG4455, Hyls1, conv, Top1, Sps1, Nsun5, CG42359, Apt1, stl, Gmd, CycB, CG3792, SmB, KdelR, CG3609, CG15390, lectin-22C, Su(dx), wapl, Der-2, Atxn7, Cortactin,
AnxB9, UQCR-14, sdk, Patr-1, bdwf, RpL36, Pi3K92E, Or9a, Neb-cGP, Mybbp1A, Lrrk, CG6923, CG43062, Ccm3, CG6136, C15, CG32264, Crtc, CG3065, CG10904, Vps29, Tfb4, lolal, CG10914, Kap3,
CG34348, Hsc70-3, CG31106, Saysd1, trio, CG9205, gcl, CG14767, RNaseZ, CG12909, RfC3, Tmem18, DUBAI, tud, fab1, CG33981, AspRS-m, Hira, babo, Tom7, CG8229, CG33199, CG3420, Lhr, Bap55,
COX7A, Arl2, CG11403, myo, ey, CG10418, CG8149, Mob2, CG7394, Asator, mu2, Cnb, pod1, C3G, Slbp, Rpn2, tyn, Galt, CadN, X11L, CG32554, Tsp39D, CG9515, Argl, grau,
CG9346, qkr58E-2, qkr58E-1, hop, Tim8, ms(3)K81, Polr2H, Rb97D, CG5500, CG11247, Sar1, CG3548, ATPsynF, TBC1d7, Myo95E, IKKbeta, Galphas, CG5013, bsf, Ntf-2r, Usp32, Rab8, CG4622, CG11413, GluProRS,
AP-1sigma, rump, CG14322, yellow-f2, CG7488, CG3732, NSD, BOD1, XRCC1, PI31, CG3309, Tsr1, GAA1, Atx-1, Rap1, CG8321, Sod2, Arp53D, CG4554, Syt14, CG9795, mask, lilli, Spase22-23, PolD2

Factor: Mef2 (Myocyte enhancer factor 2)
